DNA-templated transcription initiation (GO:0006352)
Mus musculus, miEAA, GO Annotations indirect mature

microRNAs (31):
mmu-miR-466o-3p mmu-miR-3102-3p mmu-miR-669c-3p mmu-miR-7013-3p mmu-miR-3102-5p mmu-miR-362-5p mmu-miR-154-3p mmu-miR-466f-3p mmu-miR-3093-5p mmu-miR-1960 mmu-miR-181a-5p mmu-miR-7055-3p mmu-miR-449a-5p mmu-miR-485-3p mmu-miR-362-3p mmu-miR-30e-5p mmu-miR-709 mmu-miR-329-3p mmu-miR-377-3p mmu-miR-466i-3p mmu-miR-297a-5p mmu-let-7c-5p mmu-miR-122-5p mmu-miR-467f mmu-miR-466m-3p
mmu-miR-703 mmu-miR-3470a mmu-miR-17-5p mmu-miR-451a mmu-miR-99a-5p mmu-miR-466q
